# Myelodysplastic syndrome ORPHA:52688

Organism: Homo sapiens
Source: Enrichr library Orphanet Augmented 2021
Set type: genes associated with a disease
Resource: http://www.orphadata.org/

Genes (102):
- LURAP1L (leucine rich adaptor protein 1 like)
- TMED10P2 (transmembrane p24 trafficking protein 10 pseudogene 2)
- EPHA2 (EPH receptor A2)
- SIX1 (SIX homeobox 1)
- CDC42BPA (CDC42 binding protein kinase alpha)
- LAMA3 (laminin subunit alpha 3)
- KRT18 (keratin 18)
- FOXA1 (forkhead box A1)
- TEAD1 (TEA domain transcription factor 1)
- LAMA5 (laminin subunit alpha 5)
- KRT8 (keratin 8)
- HOXA3 (homeobox A3)
- FZD4 (frizzled class receptor 4)
- NECTIN2 (nectin cell adhesion molecule 2)
- CDR2L (cerebellar degeneration related protein 2 like)
- BEND7 (BEN domain containing 7)
- NTN4 (netrin 4)
- LTBP1 (latent transforming growth factor beta binding protein 1)
- LIMCH1 (LIM and calponin homology domains 1)
- PARVA (parvin alpha)
- HOXB5 (homeobox B5)
- NHSL3 (NHS like 3)
- ITGA2 (integrin subunit alpha 2)
- PPIC (peptidylprolyl isomerase C)
- COL12A1 (collagen type XII alpha 1 chain)
- NHERF2 (NHERF family PDZ scaffold protein 2)
- RHOBTB3 (Rho related BTB domain containing 3)
- SH3BP4 (SH3 domain binding protein 4)
- LRP5 (LDL receptor related protein 5)
- TANC1 (tetratricopeptide repeat, ankyrin repeat and coiled-coil containing 1)
- DOCK6 (dedicator of cytokinesis 6)
- THSD4 (thrombospondin type 1 domain containing 4)
- GNG12 (G protein subunit gamma 12)
- MEIS1 (Meis homeobox 1)
- SLCO2A1 (solute carrier organic anion transporter family member 2A1)
- EGFL7 (EGF like domain multiple 7)
- HOXB6 (homeobox B6)
- GATA6 (GATA binding protein 6)
- RHOBTB1 (Rho related BTB domain containing 1)
- GATA2 (GATA binding protein 2)
- CAVIN1 (caveolae associated protein 1)
- LAMB2 (laminin subunit beta 2)
- HSPG2 (heparan sulfate proteoglycan 2)
- NFIB (nuclear factor I B)
- SH3D19 (SH3 domain containing 19)
- EHD2 (EH domain containing 2)
- LAMB1 (laminin subunit beta 1)
- KDELR3 (KDEL endoplasmic reticulum protein retention receptor 3)
- CTTN (cortactin)
- DDAH1 (dimethylarginine dimethylaminohydrolase 1)
- HOXD8 (homeobox D8)
- FKBP9 (FKBP prolyl isomerase 9)
- PLCB4 (phospholipase C beta 4)
- NCKAP1 (NCK associated protein 1)
- ADGRG6 (adhesion G protein-coupled receptor G6)
- TJP1 (tight junction protein 1)
- TEAD3 (TEA domain transcription factor 3)
- ZBTB45P2 (zinc finger and BTB domain containing 45 pseudogene 2)
- PARD3 (par-3 family cell polarity regulator)
- PARD3B (par-3 family cell polarity regulator beta)
- CCDC68 (coiled-coil domain containing 68)
- TBX3 (T-box transcription factor 3)
- ARHGAP29 (Rho GTPase activating protein 29)
- CTDSPL (CTD small phosphatase like)
- FOXC1 (forkhead box C1)
- BCAM (basal cell adhesion molecule (Lutheran blood group))
- HOXA11 (homeobox A11)
- ID1 (inhibitor of DNA binding 1)
- PKP3 (plakophilin 3)
- HOXA10 (homeobox A10)
- SYTL4 (synaptotagmin like 4)
- CAV2 (caveolin 2)
- TBX2 (T-box transcription factor 2)
- ASAP2 (ArfGAP with SH3 domain, ankyrin repeat and PH domain 2)
- UACA (uveal autoantigen with coiled-coil domains and ankyrin repeats)
- ADCY6 (adenylate cyclase 6)
- EGFR (epidermal growth factor receptor)
- NR2F2 (nuclear receptor subfamily 2 group F member 2)
- AMOTL2 (angiomotin like 2)
- TEAD4 (TEA domain transcription factor 4)
- PTPRF (protein tyrosine phosphatase receptor type F)
- PEAR1 (platelet endothelial aggregation receptor 1)
- DOCK1 (dedicator of cytokinesis 1)
- TM4SF1 (transmembrane 4 L six family member 1)
- CCN1 (cellular communication network factor 1)
- MECOM (MDS1 and EVI1 complex locus)
- SEMA3F (semaphorin 3F)
- EPHB4 (EPH receptor B4)
- CARD10 (caspase recruitment domain family member 10)
- RHBDF1 (rhomboid 5 homolog 1)
- SMAD6 (SMAD family member 6)
- LIFR (LIF receptor subunit alpha)
- GPRC5A (G protein-coupled receptor class C group 5 member A)
- LHX6 (LIM homeobox 6)
- YAP1 (Yes1 associated transcriptional regulator)
- MPP3 (MAGUK p55 scaffold protein 3)
- PTK2 (protein tyrosine kinase 2)
- FHL2 (four and a half LIM domains 2)
- SOX18 (SRY-box transcription factor 18)
- CDC42EP1 (CDC42 effector protein 1)
- GABRE (gamma-aminobutyric acid type A receptor subunit epsilon)
- KANK2 (KN motif and ankyrin repeat domains 2)
